ubiquitin binding
Drosophila melanogaster, Gene Ontology annotations

Binding to ubiquitin, a protein that when covalently bound to other cellular proteins marks them for proteolytic degradation.

Identifier: GO:0043130
Parent terms: is a ubiquitin-like protein binding
Child terms with annotated genes: linear polyubiquitin binding (1)
Aspect: molecular function
Evidence codes: IBA biological aspect of ancestor; IDA direct assay; IEA electronic annotation; ISS sequence or structural similarity; NAS non-traceable author statement

Genes annotated directly (17):
- bam (bag of marbles): enables, IDA PMID:28484036
- CG10435 (uncharacterized protein): enables, IEA; IBA
- CG10694 (uncharacterized protein): enables, IBA; IEA
- CG14322 (uncharacterized protein): enables, ISS
- CG2701 (uncharacterized protein): enables, IEA; IBA
- CG42383 (uncharacterized protein): enables, ISS; IBA
- CG9062 (uncharacterized protein): enables, ISS; IBA
- Hrs (Hepatocyte growth factor regulated tyrosine kinase substrate): enables, IDA PMID:11832215; IEA; IBA
- Mvb12 (Multivesicular body subunit 12): enables, ISS
- Rad23 (Rad23): enables, IBA; IEA
- rngo (rings lost): enables, IDA PMID:21444692
- Rpn13 (Regulatory particle non-ATPase 13): enables, ISS; IEA
- Rpn13R (Regulatory particle non-ATPase 13-related): enables, ISS; IEA
- Stam (Signal transducing adaptor molecule): enables, IEA; ISS
- TSG101 (Tumor susceptibility gene 101): enables, ISS; IBA
- Vps13D (Vacuolar protein sorting 13D): enables, IDA PMID:29307555
- Vps36 (Vacuolar protein sorting 36): enables, IEA; ISS

Genes annotated directly: enables, IEA (6):
- CG10508 (uncharacterized protein)
- CG12024 (uncharacterized protein)
- CG3529 (uncharacterized protein)
- Gga (Golgi-localized, gamma-adaptin ear containing, ARF binding protein)
- hyd (hyperplastic discs)
- Tab2 (TAK1-associated binding protein 2)

Genes annotated directly: enables, IBA (10):
Bub3, casp, CG12782, CG4968, CG8892, Faf2, p47, Rae1, Vps28, Wdr92

Complexes and other annotated entities (1):
- USP46 deubiquitinase complex: enables, NAS PMID:37798281

Further genes annotated to more specific terms (1):
LUBEL
